Organism: Sus scrofa
Source: Gene Ontology annotations
Aspect: cellular component
Evidence codes: IEA electronic annotation

Genes annotated directly (1):
- ESPN (espin): located in, IEA

Further genes annotated to more specific terms (103):
- TRPA1 (transient receptor potential cation channel subfamily A member 1)
- AQP1 (aquaporin 1)
- MYO1A (myosin IA)
- MYO1C (myosin IC)
- GNA13 (G protein subunit alpha 13)
- ESPNL (espin like)
- STX4 (syntaxin 4)
- PCDH15 (protocadherin related 15)
- MYO7A (myosin VIIA)
- PTPRQ (protein tyrosine phosphatase receptor type Q)
- TSPEAR (thrombospondin type laminin G domain and EAR repeats)
- SLC75A1 (solute carrier family 75 member 1)
- SI (sucrase-isomaltase)
- LIMA1 (LIM domain and actin binding 1)
- SLC9A3 (solute carrier family 9 member A3)
- TWF2 (twinfilin actin binding protein 2)
- DIAPH3 (diaphanous related formin 3)
- CORO2A (coronin 2A)
- ACE2 (angiotensin converting enzyme 2)
- MYO7B (myosin VIIB)
- LCTL (lactase like)
- CEACAM16 (CEA cell adhesion molecule 16, tectorial membrane component)
- ENPEP (glutamyl aminopeptidase)
- SLC17A4 (solute carrier family 17 member 4)
- FLII (FLII actin remodeling protein)
- ACTN3 (actinin alpha 3)
- PKHD1L1 (PKHD1 like 1)
- KNCN (kinocilin)
- TMC2 (transmembrane channel like 2)
- PAFAH1B1 (platelet activating factor acetylhydrolase 1b regulatory subunit 1)
- PLS1 (plastin 1)
- DCXR (dicarbonyl and L-xylulose reductase)
- FCHSD2 (FCH and double SH3 domains 2)
- STRC (stereocilin)
- TMC1 (transmembrane channel like 1)
- SLC34A2 (solute carrier family 34 member 2)
- CLTRN (collectrin, amino acid transport regulator)
- CDC14A (cell division cycle 14A)
- SLC34A3 (solute carrier family 34 member 3)
- WHRN (whirlin)
- LRP2 (LDL receptor related protein 2)
- TRPM6 (transient receptor potential cation channel subfamily M member 6)
- PRKCI (protein kinase C iota)
- SLC2A2 (solute carrier family 2 member 2)
- NHERF4 (NHERF family PDZ scaffold protein 4)
- FGD4 (FYVE, RhoGEF and PH domain containing 4)
- MYO1D (myosin ID)
- MORN4 (MORN repeat containing 4)
- DCDC2 (doublecortin domain containing 2)
- SLC27A4 (solute carrier family 27 member 4)
- FSCN2 (fascin actin-bundling protein 2, retinal)
- IFT20 (intraflagellar transport 20)
- SLC28A3 (solute carrier family 28 member 3)
- RSPH9 (radial spoke head component 9)
- SLC28A1 (solute carrier family 28 member 1)
- CLRN1 (clarin 1)
- GNA12 (G protein subunit alpha 12)
- USH2A (usherin)
- SLC26A6 (solute carrier family 26 member 6)
- DRD5 (dopamine receptor D5)
- ATP6V0A4 (ATPase H+ transporting V0 subunit a4)
- MYO6 (myosin VI)
- PDZK1 (PDZ domain containing 1)
- MYL6 (myosin light chain 6)
- PLD2 (phospholipase D2)
- ADGRV1 (adhesion G protein-coupled receptor V1)
- SLC3A1 (solute carrier family 3 member 1)
- CDHR5 (cadherin related family member 5)
- SLC22A5 (solute carrier family 22 member 5)
- CIB2 (calcium and integrin binding family member 2)
- GRXCR2 (glutaredoxin and cysteine rich domain containing 2)
- RALGDS (ral guanine nucleotide dissociation stimulator)
- LOC100515559 (uncharacterized LOC100515559)
- SCART1 (scavenger receptor family member expressed on T cells 1)
- VIL1 (villin 1)
- ANKS4B (ankyrin repeat and sterile alpha motif domain containing 4B)
- ABCG2A (ATP binding cassette subfamily G member 2A)
- HOMER2 (homer scaffold protein 2)
- MYO1B (myosin IB)
- VCL (vinculin)
- SLC34A1 (solute carrier family 34 member 1)
- CLRN2 (clarin 2)
- SOAT2 (sterol O-acyltransferase 2)
- EPS8L2 (EPS8 signaling adaptor L2)
- CA4 (carbonic anhydrase 4)
- EZR (ezrin)
- USH1C (USH1 protein network component harmonin)
- RIPOR2 (RHO family interacting cell polarization regulator 2)
- MYO3B (myosin IIIB)
- IDO1 (indoleamine 2,3-dioxygenase 1)
- SLC6A19 (solute carrier family 6 member 19)
- MYH9 (myosin heavy chain 9)
- LHFPL5 (LHFPL tetraspan subfamily member 5)
- PLB1 (phospholipase B1)
- CAPZB (capping actin protein of muscle Z-line subunit beta)
- MYO15B (myosin XVB)
- RDX (radixin)
- PJVK (pejvakin)
- DIAPH1 (diaphanous related formin 1)
- EPS8 (EGFR pathway substrate 8, signaling adaptor)
- ACTB (actin beta)
- MYO1E (myosin IE)
- MKKS (MKKS centrosomal shuttling protein)

GO term: cluster of actin-based cell projections
A cell part consisting of multiple, closely packed actin-based cell projections.
Identifier: GO:0098862
Parent terms: is a cellular anatomical structure
Child terms with annotated genes: brush border (62); stereocilium bundle (45)
